Organism: Homo sapiens
Source: Harmonizome dataset COMPARTMENTS Text-mining Protein Localization Evidence Scores
Set type: cellular component
Association: protein-cellular component associations from automated text-mining of biomedical literature
Measurement: association by text-mining

Genes (6):
NMD3, NUP93, NUP107, SEC13, XPO1, ACE

Gene list: nuclear pore linkers
A substructure of the nuclear pore complex (NPC) that serves to connect members of the central transport channel (composed of FG-nucleoporins) to the core scaffold (composed of the inner and outer NPC rings). In S. cerevisiae, the linkers are Nic96p and Nup82p. In vertebrates, they are Nup93 and Nup88. Components are arranged in 8-fold symmetrical 'spokes' around the central transport channel. Both linkers can be isolated in association with specific FG-nucleoporins, complexes that are sometimes referred to as the Nic96 complex (Nic96p-Nsp1p-Nup49p-Nup57p) and the Nup82 complex (Nup82p-Nup116p-Nup159p-Gle2p). (Gene Ontology, GO_0044612)
